Organism: Homo sapiens
Source: Probes & Drugs

Targets (5):
- MAPT (microtubule associated protein tau): biochemical pActivity 4.65
- KMT2A (lysine methyltransferase 2A): biochemical pActivity 4.6
- TGR: biochemical pActivity 4.4
- MEN1 (menin 1): biochemical pActivity 4.6
- ALDH1A1 (aldehyde dehydrogenase 1 family member A1): biochemical pActivity 5.0

Compound: PD061513
